Organism: Homo sapiens
Source: DSigDB
Evidence: PubChem bioassay activity

Targets (8):
- AR (androgen receptor): Ratio Potency (uM) 11.5344 uM; Potency 18.9959 uM
- BLM (BLM RecQ like helicase): Potency 14.1254 uM; Potency 30.3967 uM
- ESR1 (estrogen receptor 1): Potency 0.0042 uM; Potency 0.006 uM; Ratio Potency (uM) 0.00673341 uM
- KAT2A (lysine acetyltransferase 2A): Potency 12.5893 uM
- NR1H4 (nuclear receptor subfamily 1 group H member 4): Potency 21.13 uM
- POLK (DNA polymerase kappa): Potency 8.9125 uM
- USP1 (ubiquitin specific peptidase 1): Potency 50.1187 uM
- VDR (vitamin D receptor): Potency 50.1187 uM

Compound: estramustine
